Decreased Vasoconstriction MP:0003026
Mus musculus, Enrichr library MGI Mammalian Phenotype Level 4 2024

Set type: genes associated with a phenotype
Resource: http://www.informatics.jax.org/

Genes (19):
- Acta2 (actin alpha 2, smooth muscle, aorta)
- Adra1a (adrenergic receptor, alpha 1a)
- Adra1b (adrenergic receptor, alpha 1b)
- Apex1 (apurinic/apyrimidinic endonuclease 1)
- Arhgef12 (Rho guanine nucleotide exchange factor 12)
- Asic2 (acid-sensing ion channel 2)
- Atp2b4 (ATPase, Ca++ transporting, plasma membrane 4)
- Cav1 (caveolin 1, caveolae protein)
- Fgf2 (fibroblast growth factor 2)
- Il10 (interleukin 10)
- Kcna5 (potassium voltage-gated channel, shaker-related subfamily, member 5)
- Myh11 (myosin, heavy polypeptide 11, smooth muscle)
- Ncf1 (neutrophil cytosolic factor 1)
- P2ry6 (pyrimidinergic receptor P2Y, G-protein coupled, 6)
- Ppp1r14a (protein phosphatase 1, regulatory inhibitor subunit 14A)
- REN
- Smtn (smoothelin)
- Smtnl1 (smoothelin-like 1)
- Stk39 (serine/threonine kinase 39)
